Organism: Homo sapiens
Source: Gene Ontology annotations
Aspect: biological process
Evidence codes: IEA electronic annotation; ISS sequence or structural similarity

Genes annotated directly (2):
- DICER1 (dicer 1, ribonuclease III): involved in, ISS
- EGR2 (early growth response 2): involved in, ISS; IEA

GO term: positive regulation of Schwann cell differentiation
Any process that activates or increases the frequency, rate or extent of Schwann cell differentiation.
Identifier: GO:0014040
Synonyms: up regulation of Schwann cell differentiation; up-regulation of Schwann cell differentiation; upregulation of Schwann cell differentiation
Parent terms: is a regulation of Schwann cell differentiation; is a positive regulation of glial cell differentiation
Regulates: positively regulates Schwann cell differentiation
